Gene set: HLF
Species: Homo sapiens
Database: Harmonizome dataset DepMap CRISPR Gene Dependency
Description: hepatic leukemia factor. This gene encodes a member of the proline and acidic-rich (PAR) protein family, a subset of the bZIP transcription factors. The encoded protein forms homodimers or heterodimers with other PAR family members and binds sequence-specific promoter elements to activate transcription. Chromosomal translocations fusing portions of this gene with the E2A gene cause a subset of childhood B-lineage acute lymphoid leukemias. Alternatively spliced transcript variants have been described, but their biological validity has not been determined. [provided by RefSeq, Jul 2008] (NCBI Entrez Gene Database, 3131)
Link: https://depmap.org/portal/cell_line/ACH-000393
Set type: cell line
Association: gene-cell line associations by sensitivity of cell line to gene knockdown
Measurement: relative cell proliferation

Genes (228):
AIMP1, DNAH1, DAAM2, SAMD15, CCDC7, DOCK10, RBPMS, WWP1, LSMEM2, SMARCA2, RHOG, PRSS22, ACKR4, FAIM2, DISP3, PCDHA11, CDH26, NFATC4, TREML2, EPB41L2, ANXA4, MARK4, TMEM268, SH3TC2, CNDP2,
ADPRH, TRIP12, EIF2AK4, MLIP, SGSM1, SS18L1, GRXCR2, SPEF1, RGS16, IFI27L1, RTN3, ZCCHC3, RAP1A, ZNF223, C10orf105, ANKEF1, PSME2, TKTL2, RTP3, GNGT1, OR51E1, SLC2A11, MPZ, LRRC8B, PDK4,
FGFR1, RIOX2, WDR47, OR11H4, PLA2G3, TM6SF1, KCNIP2, SLC35F1, SLC25A20, CDH2, NMUR1, GJA1, FAM181B, GLUL, PTPDC1, MYO3B, INHBB, CFB, SELENON, PPL, CDC42BPG, FAM184B, TMEM54, OR4N5, TMEM74,
ARMC9, SPMIP8, ARHGEF28, LRRC1, PRODH, TULP3, AICDA, RBMS2, AP5S1, CYTH4, PABPN1L, ASPM, ZMYND10, KRABD5, SLC11A1, AAAS, SBK2, LIN7B, ABCA3, USHBP1, TAF9, CLDN16, DCHS1, F2R, RELL2,
ARMC8, PROK1, ARHGEF15, PLA2G2F, ZNF322, NIPSNAP1, PPP1R17, HTN1, FRS3, NLRP8, NECTIN4, SYNGR1, STAG3, FBXO9, SECISBP2, ABHD14A, POU5F2, ACP5, MOB3A, STMN1, CEBPE, KCTD18, ANKHD1, OR13C5, TSSK6,
ROBO4, H3-5, GSTM5, SEC14L4, C2orf69, PARP4, GALNT10, EYA2, MMP19, POGZ, TNFRSF14, TRIP10, CFAP68, VCAM1, NAA80, CIMIP5, PCSK7, SLITRK2, KCNIP3, HNF1B, B3GAT3, TMEM106A, ADGRF3, PLAC8L1, MYO1E,
PSAT1, CCDC78, CKM, SLC22A14, ADGRD1, KDM3B, ACTR1B, TBC1D9, ASNS, TWSG1, GPANK1, RGS8, TEX44, VWC2, GLS2, FXR2, TMEM200A, EME2, TLX2, ZNF606, TAS1R3, ESCO2, OCLN, TENM3, ARHGAP10,
SGPP1, HID1, LMF1, AIRE, KRTAP11-1, NPPC, PSMB8, OLFML2A, CNIH3, OR11H6, PWWP3B, ARPC1B, SH3D19, ZFYVE28, TRIM41, TPD52L1, LOXHD1, OR10G2, ELMO2, RAP1GAP, DMRTA2, CACNG7, ART5, SLX4IP, TMC8,
OR5K4, TMEM132A, PTTG1IP, LINGO2, DNAH2, IL17F, TLR3, FYB1, TSHR, TREM1, SLC25A33, NAB1, FKBP8, EDNRA, OR10V1, RBP1, NR0B2, S100Z, WDTC1, SNPH, CDA, SERPINB13, SLC35B2, INMT, TRIM61,
TUBB6, C11orf71, UMODL1
